Compound: CC-401
Species: Homo sapiens
Database: Probes & Drugs

Targets (34):
- AAK1 (AP2 associated kinase 1): biochemical pActivity 5.58
- BMP2K (BMP2 inducible kinase): biochemical pActivity 5.83
- CLK1 (CDC like kinase 1): biochemical pActivity 8.22; cellular pActivity 5.95
- CLK2 (CDC like kinase 2): cellular pActivity 6.39
- CLK4 (CDC like kinase 4): cellular pActivity 6.81
- CSNK1A1 (casein kinase 1 alpha 1): biochemical pActivity 5.29
- CSNK1D (casein kinase 1 delta): biochemical pActivity 6.54
- CSNK1E (casein kinase 1 epsilon): biochemical pActivity 6.54; cellular pActivity 5.82
- CSNK1G1 (casein kinase 1 gamma 1): biochemical pActivity 6.55
- CSNK1G2 (casein kinase 1 gamma 2): biochemical pActivity 6.98
- CSNK1G3 (casein kinase 1 gamma 3): biochemical pActivity 7.01
- CSNK2A2 (casein kinase 2 alpha 2): biochemical pActivity 6.23
- DYRK1A (dual specificity tyrosine phosphorylation regulated kinase 1A): biochemical pActivity 7.3; cellular pActivity 6.78
- DYRK1B (dual specificity tyrosine phosphorylation regulated kinase 1B): cellular pActivity 6.63
- DYRK2 (dual specificity tyrosine phosphorylation regulated kinase 2): cellular pActivity 5.1
- DYRK3 (dual specificity tyrosine phosphorylation regulated kinase 3): cellular pActivity 5.37
- FECH (ferrochelatase): biochemical pActivity 4.49
- GAK (cyclin G associated kinase): biochemical pActivity 5.83
- GSK3B (glycogen synthase kinase 3 beta): biochemical pActivity 5.89; cellular pActivity 5.55
- JAK1 (Janus kinase 1): biochemical pActivity 7.7
- JAK2 (Janus kinase 2): biochemical pActivity 7.7
- JAK3 (Janus kinase 3): biochemical pActivity 7.7
- LRRK2 (leucine rich repeat kinase 2): biochemical pActivity 7.84; cellular pActivity 7.44
- MAP4K4 (mitogen-activated protein kinase kinase kinase kinase 4): biochemical pActivity 5.38
- MAPK10 (mitogen-activated protein kinase 10): modulator; biochemical pActivity 5.49
- MAPK8 (mitogen-activated protein kinase 8): inhibitor, modulator; biochemical pActivity 6.9; drug target
- MAPK9 (mitogen-activated protein kinase 9): modulator; biochemical pActivity 6.47
- MELK (maternal embryonic leucine zipper kinase): inhibitor; biochemical pActivity 6.47; cellular pActivity 6.47
- MYLK3 (myosin light chain kinase 3): biochemical pActivity 6.32
- NQO2 (N-ribosyldihydronicotinamide:quinone dehydrogenase 2): biochemical pActivity 5.85
- PRKD2 (protein kinase D2): biochemical pActivity 7.25
- PRKD3 (protein kinase D3): biochemical pActivity 7.05
- TNIK (TRAF2 and NCK interacting kinase): biochemical pActivity 5.63
- TYK2 (tyrosine kinase 2): biochemical pActivity 7.7
